Organism: Drosophila melanogaster
Source: Alliance of Genome Resources curated wild-type expression

Genes expressed here (14):
- vnd (ventral nervous system defective): (embryonic stage 11, immunohistochemistry) PMID:12835379; (embryonic stage 10, immunohistochemistry) PMID:12835379; 1 more
- en (engrailed): (embryonic stage 10, in situ reporter) PMID:12835378; (embryonic stage 9, in situ reporter) PMID:12835378; 3 more
- btd (buttonhead): (blastoderm stage, RNA in situ) PMID:8892232
- lab (labial): (embryonic stage 9, RNA in situ) PMID:15172684; (late extended germ band stage, RNA in situ) PMID:15172684; 6 more
- ind (intermediate neuroblasts defective): (embryonic stage 9, RNA in situ) PMID:12835379; (embryonic stage 11, RNA in situ) PMID:12835379; 1 more
- oc (ocelliless): (embryonic stage 9, immunohistochemistry) PMID:12835380; (embryonic stage 10, immunohistochemistry) PMID:12835380; 1 more
- ey (eyeless): (embryonic stage 9, RNA in situ) PMID:12835380; (embryonic stage 10, RNA in situ) PMID:12835380; 4 more
- maf-S (maf-S): (embryonic stage 17, RNA in situ) PMID:10952900; (embryonic stage 12, RNA in situ) PMID:10952900; 6 more
- wg (wingless): (embryonic stage 9, immunohistochemistry) PMID:12835379; (embryonic stage 11, immunohistochemistry) PMID:12835379; 1 more
- Dr (Drop): (embryonic stage 10, immunohistochemistry) PMID:12835379; (embryonic stage 9, immunohistochemistry) PMID:12835379; 1 more
- hh (hedgehog): (embryonic stage 9, in situ reporter) PMID:12835379; (embryonic stage 10, in situ reporter) PMID:12835379
- ems (empty spiracles): (embryonic stage 10, immunohistochemistry) PMID:11731230
- gsb (gooseberry): (embryonic stage 9, immunohistochemistry) PMID:8375335; (embryonic stage 10, immunohistochemistry) PMID:8375335; 7 more
- hkb (huckebein): (embryonic stage 10, RNA in situ) PMID:12835380; (embryonic stage 10, in situ reporter) PMID:12835380; 3 more

Further genes annotated to more specific terms (2):
toy, vvl

Structure: embryonic intercalary segment
Any intercalary segment of the embryo.
Identifier: FBbt:00000161
Parent terms: is a intercalary segment; is a embryonic procephalic segment
Child terms with annotated genes: embryonic tritocerebrum (5)
